# MYO1E

Organism: Homo sapiens
Source: Enrichr library huMAP
Set type: proteins that physically interact with the named protein or belong to its complex
Resource: http://proteincomplexes.org/

Genes (11):
MYL6B MYH9 SSH2 SORBS2 SPECC1 MYO5A MYO1C SPTBN1 ARHGAP21 LIMA1 RAI14
